Set: b-cell lymphoma cell
Species: Homo sapiens
Database: Harmonizome dataset TISSUES Text-mining Tissue Protein Expression Evidence Scores
Description: A cell of a group of heterogeneous lymphoid tumors generally expressing one or more B-cell antigens or representing malignant transformations of B-lymphocytes. (BRENDA Tissue and Enzyme Source Ontology, BTO_0001690)
Set type: tissue
Association: protein-tissue associations from automated text-mining of biomedical literature
Measurement: association by text-mining

Genes (193):
STAP2, CD40, CD37, SYK, PLEKHA2, BCL6, CD19, AGFG2, BCL2L1, IGLC2, ARGLU1, CD40LG, CD22, CD79B, THYN1, LYN, DAPP1, IL4, CXCL9, BCR, CD4, BTK, REL, IGLC3, MYC,
RAB4B, AKAP8L, CASP3, POLQ, TNFSF10, CASP9, BLK, TP53, ARHGAP32, RASSF6, BCL2, LYZ, ROR1, APEX2, JUN, PATZ1, IL2, CASP8, CCND1, PDLIM7, NFATC2IP, ERP44, CD74, FADD, LYAR,
SERPINA2, SIAH1, IL21R, RELB, CHEK1, FDCSP, CD53, ANXA5, FCER2, CDKN1A, PEBP4, MAPK8, CD5, FZR1, TNFSF13B, FASLG, ASCC3, CD59, BAX, TRAF3, AKAP8, DDX20, GPR176, EGR1, ICAM1,
CD79A, CD86, IL5RA, IFNA1, RBMS2, PAX5, HLA-B, BIRC5, AICDA, TNF, CDK2, DLAT, CDR1, CDR2, CDKN1B, MORF4, ELOB, STAT3, STK16, CD70, MRO, APEX1, NUCLEOLIN, IL15, HLA-DRB1,
MXD4, SMAD3, TGFB1, MAX, SH3BP2, SRC, ID3, DHDH, CD55, JUND, IL2RA, CD80, CDK6, NFKBIA, PRMT2, HAX1, IL6ST, CCNG2, ITPR1, APAF1, ITGA4, MAF, HES1, TRAF5, ITPR2,
TF, LITAF, MS4A1, CISH, RELA, MED1, CIITA, CUL5, CD69, BCL11A, VCAM1, BIK, H1-5, INPP5A, SIRT4, FYN, BMI1, BCL2L11, ACACB, SMAD4, RBPJ, RBL2, CD81, FUT1, CD58,
IGHV1-2, IL4I1, CR2, CCNB2, TFRC, CADM1, CTNNBIP1, SLAMF1, TRAF2, CXCL13, VAV1, MTOR, AKT1, ABCA3, PRP4K, TLK1, CD38, GSTA3, CIB1, GSTA4, GSTA2, NFKBIB, GSTA1, PRMT1, CD28,
FDPS, TAL1, IRF4, CASP2, CX3CL1, SOCS3, E2F6, CD27, PMCH, TNFRSF9, CX3CR1, CD46, MKI67, IFNA2, LAMP1, CDK4, ALK, CCL2
